Gene set: lysosomal lumen
Species: Homo sapiens
Database: Harmonizome dataset COMPARTMENTS Curated Protein Localization Evidence Scores
Description: The volume enclosed within the lysosomal membrane. (Gene Ontology, GO_0043202)
Set type: cellular component
Association: protein-cellular component associations by integrating evidence from manual literature curation
Measurement: association by literature curation

Genes (72):
NEU4 NEU1 CD1E ACP2 FASLG PDGFRB RNASET2 HEXB SDC1 HEXA ARSB ARSA SDC2 CD74 CUBN SDC3 LUM IDUA SDC4 TPP1 OGN BGN HPSE GM2A BCAN
FMOD GC IDS GLA GUSB NCAN TXNDC5 PRELP HYAL1 VCAN GALC NAGLU CTSS CTSF CTSD CTSB CTSA CTSL CTSK IFI30 DCN GPC6 GPC5 GPC4 GPC3
GPC2 GPC1 LGMN SMPD1 CTSV TCN2 SGSH ACAN ASAH1 AGRN CBLIF CSPG5 CSPG4 OMD GLB1 KERA PSAP HSPG2 GALNS GNS GBA1 SCARB2
